Gene set: H3K9me3 Fetal Heart
Species: Homo sapiens
Database: Enrichr library Epigenomics Roadmap HM ChIP-seq
Set type: genes marked by a histone modification in a cell type, from ChIP-seq
Resource: http://www.roadmapepigenomics.org/

Genes (721):
SLFN11, FER, UQCRFS1, DHX29, CTNNB1, CHMP1B, WDR77, RFX7, PPP1R12A, SLC33A1, EEF1G, TM2D2, RAB30, MTHFD2L, FRRS1, TRIM23, WDHD1, ROCK1, RAD17, AP3S1, SDF2, ASB2, ORMDL3, SUPT6H, XRRA1,
KCNA4, PLN, ANKRD17, NAF1, ACBD5, SEC24C, SLU7, ZNF880, OR10AD1, CDC40, ZNF207, BTF3L4, TBC1D5, CRYAB, MARCKS, NDUFS4, STK38, BRIX1, MTUS1, PEX1, DCAF13, GORAB, METTL4, PSMC6, CRYZ,
SOCS4, ACAD8, KDM3B, WDR12, WWP1, MYL12A, TBCK, EIF2B2, SNRPB, HS2ST1, SESN1, VPS13B, COL19A1, ASXL1, RPL11, CHMP5, DNAJC27, GPN3, SRP54, TSG101, APPBP2, AGL, MRRF, CEP350, WDR33,
BICC1, DPYSL3, SLMAP, ANKRD12, GOLIM4, PDZRN3, PLAGL1, PREPL, TAF1A, EFCAB7, GTPBP10, ASF1A, MYL12B, HMGXB3, DCP2, CCDC47, FKBP14, GALK2, CEP63, MAP2K6, PTPN4, CENPQ, RWDD4, RPL4, RBBP5,
U2SURP, GUF1, EEF1B2, IBTK, IFT172, ZKSCAN4, PPM1D, VWA2, TRAPPC6B, GABARAP, PPM1B, ISOC1, TSPYL1, BANF1, RCHY1, PCNP, VPS45, ARL15, CNPPD1, ZNF146, SF3B1, TNRC6B, UBE4B, GNG5B, CCDC90B,
NECAP1, COMMD10, ATG3, SNRPB2, RPL36AL, NME7, CRY1, RPL35A, PMS1, IMMT, OR5AR1, LNPEP, AFG2A, WBP11, AASS, MANBA, NAA35, AIDA, C1D, SLC35A4, USP37, PRKACB, STXBP4, HNRNPCL1, RNMT,
VEZT, CNOT4, SLC25A46, MRPL1, IPMK, AHR, GABPB1, ZCRB1, FGFR1OP2, FANCM, EIF1AD, NCSTN, COPS8, PJA2, NAA50, EIF2AK3, NCBP1, TBC1D15, MANEA, SNX5, BMP2K, MRPL15, SPATA17, COPB1, TRAPPC8,
HNRNPA3, UBR4, RAD1, SPRY2, CIAO1, GNB4, ZC3H15, LYRM1, NUDCD2, BTAF1, XPC, ARF4, ERCC8, HACL1, DZIP3, KIF15, NDUFB3, ZNF486, ARL5A, LSG1, SMC2, RPL30, ZNF830, OR2M2, NDUFAF2,
GTF2F2, DNAJC2, EIF3F, OR2T29, COPS5, CAMKMT, ABCB4, SUPT3H, MRPL32, CGRRF1, CCT6B, CCNB1IP1, OR2T5, SDR39U1, MAP3K13, CASC3, ATG4C, NUP155, THAP2, ZNF420, PGGT1B, BAG2, ATF7, RPL9, POMP,
ATM, PPIL4, DLG2, ARPC5, ZFYVE16, TYW3, LRRC40, RASSF9, NEDD1, RFWD3, WRAP53, ARHGAP19, PDGFC, COX11, MED30, DDX52, APBB3, RAD51B, MTR, FERMT2, BRAF, ORC1, ATP6V1G1, FNIP1, TMEM68,
PLEKHA8P1, RAP2A, TRAPPC11, MED13, KLF14, CWC27, BUB3, GOLT1B, NBR1, HOTTIP, TGS1, NIF3L1, HELQ, ROCK2, MRPL47, ASXL3, MMADHC, GJA3, EXOC5, RAB3IP, PPP2CA, TSPAN5, WDR89, ID2, NUDT5,
PHF7, COL12A1, ZNHIT6, SLC19A2, SNORD34, FCF1, SGIP1, SEC23B, NUF2, GOLPH3L, ZNF679, ATP6V1A, TSLP, PRP4K, HSPE1, ATP11B, TMEFF2, PIK3R3, GAR1, TDRD3, TXNDC12, RPL26, TRIM24, WDR26, GPBP1L1,
IKZF2, BROX, ADAM23, HSDL2, HNRNPCL2, TAF9, G0S2, FAM149B1, RFX3, GPATCH2, RB1CC1, CTNNA3, ZKSCAN3, COG4, MRPL22, SNORD33, CCNH, PGRMC2, ERLEC1, CAP2, FAM120A, ZWILCH, NDC80, ARPP19, NHLRC3,
FBXW2, RBM25, PPHLN1, SLC25A32, SEPSECS, GPR75-ASB3, PPME1, DDX42, RBM18, CDK17, PSMA2, SETDB2, OR2M3, DCUN1D3, RGS5, PDS5B, LYSMD1, NDUFB5, LLPH, LNP1, MIR423, CKAP2, OPN3, OTUD4, DDX50,
ORC6, FBXO38, NDUFB6, SAMD13, VCAM1, PCSK5, COPS2, SLC6A15, PERP, KIFAP3, IFIT2, ZFC3H1, GSK3B, SNX2, TMEM71, COL8A1, LUC7L2, MARS2, FGD6, PLOD2, NT5DC1, RAD21, KLF7, LRRFIP2, NCOA3,
NR4A3, STRN, ANKRD50, MBNL2, SH3GLB1, OTP, SLITRK3, BUD31, CCT4, PRKAB2, CENPN, COX7B, RPP30, POLR2K, EEA1, CPVL, ADAMTSL1, SMARCE1, MFSD11, ARHGAP5, RECQL5, NCAPD2, SLC39A9, UQCRFS1P1, RDH14,
COX16, NKIRAS1, TRIM33, NLK, WDR5B, HADHB, CCNI, SLC9A9, MEOX2, ALOXE3, RNF111, DSTN, NAA38, SAP30BP, OR2M5, METAP2, PLEKHA8, USF1, SLC27A6, SARNP, MAGI3, ZNF506, TRMT11, TNIK, MLIP,
TMEM41B, DNAJB4, GOLGB1, DAAM1, PKIB, TNNC1, TP53, SUFU, RPRD2, LIAS, HTR1B, WARS2, SLFN13, PTDSS1, HSPB2, CEP44, TMEM106B, DTL, LARP4, TRIP11, WBP4, ECD, METTL15P1, PLCL1, ADHFE1,
RBBP8, MSMO1, SLC10A7, OR10AG1, TIA1, LARP7, RARS2, HNRNPCL4, ZNF608, SRGAP1, KIF20B, MRPS31, LCA5, LYPLAL1, TYW5, TMEM168, DUSP6, POLR1B, TAF13, NDUFA9, WTAP, SEMA5A, BAG1, OR1C1, UQCRC2,
OR10H3, ATXN7L3B, TMPO, ALCAM, HBS1L, RAD23B, CEBPZ, PALLD, DRAM2, ERH, CACYBP, RPL14, ALPK2, RSRC1, SEMA3A, LPXN, CEP120, EIF3H, ANKRD13C, ARGLU1, BLZF1, REL, COX7A2P2, CYCS, LRRC39,
UFM1, RAB4A, NSRP1, THYN1, RBM48, MGAT2, MRPS16, RNF139, SREK1IP1, NPAT, LMO3, ALG14, DCAF8, ADAR, TMX2, TSTD2, TRAF6, PLEKHA1, MB21D2, GIN1, AKAP13, FAM135A, EIF3E, TSPYL6, COX7A2,
GABPA, PPIL3, LIN7C, RPL15, PPP1R3A, BBIP1, PCDHB2, LSM3, COQ10B, AASDHPPT, MED19, SCAF11, CHN1, PIP5K1B, ZNF735, MCEE, PNRC2, UHMK1, ORMDL1, PRPF38A, LAMC1, LRRCC1, SCNM1, WASL, BDH2,
TOMM7, TTC23, CDC27, SF3B3, INTS8, MAPKAPK5, RECQL, ZNF607, MPHOSPH10, NAPEPLD, P4HA1, DNAJC13, TDG, CUL3, CEP76, KLHL20, MMP16, ATP2B4, DUSP22, DNAJA1, KLHL28, KIAA0825, GNAI3, RPL36A, CCDC88A,
USP25, UBQLN1, TOP2B, HADHA, MTRF1L, METTL15, MRPS18C, TTBK2, WASF1, POU4F1, PSMD7, SRP72, KLF5, USP1, MIMS1, TMEM127, SAP30, MAML2, LRP10, ASB3, SERINC1, OCIAD1, GART, DDX19B, SNORD32A,
TPX2, ITGAV, AP4S1, RPL26L1, TMEM184C, DIS3, MRPL2, CYYR1, UBAP2L, STAM, PPP1R21, CSTF3, STAT2, LIN28B, PIK3CA, ATG12, CDC123, AASDH, CAPZA2, ITGB3BP, TSNAX, PIBF1, NIPBL, SRSF11, LYRM7,
ARID4A, DACT1, ORC5, ARID3B, ORC3, COPA, UBE2B, RBM7, IDH3A, MTPAP, ATP6V1C1, PANK1, KDM3A, ACOT13, TSN, ATP9B, PAFAH1B2, RPS6, HDLBP, ECHDC1, SLC35F5, ST3GAL6, DSE, ADAMTS6, AGPAT1,
INTS7, TSHZ1, STIM2, OR2M7, KLC4, SCFD1, ORMDL2, MIR1-2, PKN2, ANAPC13, INTU, PROSER1, GNG5, HAT1, ALS2, PPWD1, HMMR, BPNT1, MRPL51, EIF3A, KBTBD3, PCDHA10, ADAM20, AP2B1, CENPK,
HNRNPC, UBE2QL1, ZNF722, ACTR1A, NFIL3, SEC23IP, SON, CISD1, PPP2R5A, RGL1, SHOC2, NSA2, RBM28, NUDT6, KIAA1143, PRPF39, OR10H4, NUAK1, FLT3, ZNF770, VPS35, OR5T3, SPCS2, TDP2, GFM2,
TM2D1, RWDD1, PDAP1, MKRN2, SLC39A6, BAP1, MIR125B1, NUP35, ARL6IP5, RAD51AP1, EED, CCT7, TFIP11, OR2T4, RAP2C, FGF9, NCOA7, SLC35A5, HOPX, ZMYM6, EIF5A2
